Organism: Candida parapsilosis CDC317
Source: Gene Ontology annotations
Aspect: molecular function
Evidence codes: IDA direct assay; IEA electronic annotation

Genes annotated directly (2):
- MTP1: enables, IDA PMID:10085128
- TEN1 (Ten1p): enables, IEA

GO term: single-stranded telomeric DNA binding
Binding to single-stranded telomere-associated DNA.
Identifier: GO:0043047
Synonyms: telomeric ssDNA binding
Parent terms: is a telomeric repeat DNA binding; is a sequence-specific single stranded DNA binding
